Organism: Caenorhabditis elegans
Source: WormBase phenotype annotations

Genes whose perturbation gives this phenotype (1):
- uba-1 (E1 ubiquitin-activating enzyme): (allele) WBPaper00032030

Phenotype: male reproductive system morphology variant
Any variations in the form, structure or composition of a set of interacting or interdependent entities forming the male reproductive system compared to control. The reproductive system is involved in the generation of progeny which contain genetic material inherited from the parents.
Identifier: WBPhenotype:0001306
Parent terms: is a reproductive system morphology variant
